Disease: Hypokalemia
Species: Homo sapiens
Database: DisGeNET, curated associations
UMLS: C0020621
Class: Finding

Associated genes (7):
- NR3C1 (nuclear receptor subfamily 3 group C member 1): score 0.40; CTD; 1 papers
- ADRB2 (adrenoceptor beta 2): score 0.31; CTD; 3 papers
- AGT (angiotensinogen): score 0.30; CTD; 1 papers
- INS (insulin): score 0.30; CTD; 1 papers
- NPPB (natriuretic peptide B): score 0.30; CTD; 1 papers
- POMC (proopiomelanocortin): score 0.30; CTD; 9 papers
- SST (somatostatin): score 0.30; CTD; 1 papers
